HSCB (Homo sapiens): relations recorded in MSigDB transcription factor motif sets

HSCB has its expression controlled by IRF1; LEF1; PAX4; PCBP1.